microRNA set: Non Specific Chronic Endometritis
Species: Homo sapiens
Database: miEAA, HMDD precursor

microRNAs (1):
- hsa-mir-27a
